Phenotype: decreased reticulophagy during vegetative growth
Species: Schizosaccharomyces pombe
Database: PomBase single-locus phenotype annotations
Description: A cellular process phenotype observed in the vegetative growth phase of the life cycle in which autophagic degradation of the endoplasmic reticulum occurs to a lower extent than normal.
Identifier: FYPO:0008197
Parent terms: is a abnormal reticulophagy during vegetative growth
Child terms with annotated genes: decreased reticulophagy during cellular response to endoplasmic reticulum stress (3)

Genes whose perturbation gives this phenotype (1):
- hva22 (ER membrane organization protein, HVA22/TB2/DP1 family protein): rop1-W138A,V141A (amino_acid_mutation, Not assayed or wild type, Western blot assay) PMID:37553386; rop1delta106-114 (partial_amino_acid_deletion, Not assayed or wild type, Western blot assay) PMID:37553386; rop1delta97-105 (partial_amino_acid_deletion, Not assayed or wild type, Western blot assay) PMID:37553386; 1 more

Further genes annotated to more specific terms (2):
epr1, scs2
